PSMA3
Homo sapiens, miEAA, miRTarBase mature

microRNAs (5):
hsa-miR-106b-5p, hsa-miR-147a, hsa-miR-26a-5p, hsa-miR-346, hsa-miR-378a-3p
